# mitotic actomyosin contractile ring, distal actin filament layer

Organism: Candidozyma auris
Source: Gene Ontology annotations
Aspect: cellular component
Evidence codes: IEA electronic annotation

The region of the mitotic actomyosin ring containing actin filaments and cross linkers, myosin motors, and connections to the plasma membrane through the intermediate layer. It is further from the plasma membrane than the intermediate layer which it is adjacent to.

Genes annotated directly: located in, IEA (4):
- ACT1 (actin)
- B9J08_001432
- B9J08_001463
- B9J08_002322

Identifier: GO:0120106
Synonyms: actomyosin contractile ring, distal actin filament layer
Parent terms: is a cellular anatomical structure; part of mitotic actomyosin contractile ring
